Gene set: p450
Species: Homo sapiens
Database: Harmonizome dataset GeneRIF Biological Term Annotations
Set type: biological term
Association: gene-biological term associations from literature-supported statements describing functions of genes
Measurement: association by literature curation

Genes (90):
AAAS ABCB1 ACAT1 ADH1C AHR AHRR AKR1D1 ALDH2 ARNT ATF5 CAT CEBPA COMT CYB5A CYP11A1 CYP11B2 CYP17A1 CYP19A1 CYP1A1 CYP1A2 CYP1B1 CYP21A2 CYP24A1 CYP26A1 CYP27A1
CYP2A6 CYP2B6 CYP2C19 CYP2C8 CYP2C9 CYP2D6 CYP2E1 CYP2J2 CYP2R1 CYP2S1 CYP2U1 CYP2W1 CYP3A4 CYP3A5 CYP3A7 CYP46A1 CYP4V2 CYP4Z1 CYP51A1 CYP7A1 EGR1 FDX1 FMO3 FSHR GC
GSTA1 GSTM1 GSTT1 HBEGF HIF1A HMOX1 HNF4A HSD3B2 HSPD1 HTR2A HTR2C IDO1 KITLG LEP MIR214 MMP9 MYOC NAT1 NAT2 NQO1 NR0B1 NR1I2 NR1I3 NR5A1 PELP1
PGRMC1 PGRMC2 POR PPARA PTGIS SIRT3 SIRT5 SREBF1 STAR TFAP2A TMBIM6 VDR VKORC1 WT1 XDH
